Gene list: PMC6839454-kca-3-kca190051-s005.xlsx-Sheet1-24 And 48 Hr Both Down
Species: Homo sapiens
Database: Enrichr library Rummagene signatures
Study: PMC6839454
Set type: gene sets mined from supplementary tables of open-access papers
Resource: https://rummagene.com/

Labelled down (236):
KCNF1, CCBE1, CPT1C, CACNA2D2, CFAP157, NR1I3, RPS6KL1, ARRB2, CENPS, TMEM139, PSEN1, KCNH2, FMO5, UGT1A5, SPINK5, CYB5D2, MAD1L1, RBM14-RBM4, SDCBP2, MUC1, GDPD1, TBCK, CARD14, CCR10, SLC2A4,
KLRG1, RHCE, TMEM266, LTBP1, CACNA1A, HSPB2, ANGPTL8, GPAT2, IL6ST, NPPC, RGS16, SAFB, UGT1A4, POU3F4, NME2, CTSV, GRIA3, CST6, DPP8, KCNV1, LDHD, PALM3, SULT1A4, ZYG11A, MMP1,
CFAP251, INKA2, SSUH2, RFC1, KRT13, LDB3, TMEM107, NR1H4, DERL3, KIAA0586, COL17A1, WARS2, AURKC, TRAPPC13, CHL1, ZFAND5, FAM25G, GJC3, LRRC43, PAQR6, PMEL, SLC52A2, ANXA8L1, IZUMO4, CCM2L,
JAK3, GNGT1, SULT1A1, MISP, LYPD3, TAFA2, POLR3E, ADAM28, DRC5, ANXA8, EMILIN1, TREX2, H2AC25, POU6F2, RAMP1, TAFA5, UGT1A3, UBOX5, CMKLR2, CYP26C1, FGF13, KIAA0319, KCNJ8, MDFIC, TNNT2,
NIPAL1, GIP, PLEKHG6, RAB44, PIDD1, RPRM, CTSL, SLC5A2, GPBAR1, MCC, PLEKHN1, SYCE3, HAUS8, NME2P1, TTYH2, RHD, SYNGR4, SULT1A3, MSRA, PSMC3IP, TMEM52, MPDU1, CTU2, PAN2, CYP4F3,
SHOX2, RNF212, CFAP141, SACK1C, PDLIM3, ATE1, SEMA4G, DAPL1, CYP2C18, RABEP1, SLC9A9, BMP4, DCTN2, HOXD11, ATG9B, TOR2A, SLC52A1, CENPS-CORT, NOSTRIN, SCARF1, RBP1, AIFM2, KCNK7, TMEM191B, TRIM13,
CNN1, LRRC36, DNLZ, NUP62CL, NME1-NME2, ABHD1, STX19, APOA4, SELENBP1, MFAP3L, SULT1A2, ITGA7, DRC9, CCDC163, DROSHA, FANCC, CUL7, PMS1, ERN2, TMEM8B, MYH13, CHRDL1, BAALC, CD247, SCN5A,
KRT32, NRF1, WFDC10A, RASD1, FAM25C, IRF6, KCNRG, FUT7, ZP1, CPAP, FAM25A, LAYN, GDF9, FAM184A, ENPP2, RBM14, LMOD1, DYNLT4, CHD3, PPP1R36, RORC, FBXL20, PRSS36, ZDHHC19, RPGRIP1,
FOXO4, RLN2, APBB1IP, LLGL2, FAM3D, TMEM191C, AFAP1L1, RGL3, CFAP210, P2RX7, C8G, RLN1, CPEB1, CBY3, SCN2A, GDAP1, RSRC2, CPA6, SLC2A10, WFDC10B, TIMD4, TNFSF13, FAM170B, VSIG8, BBIP1,
CATSPER2, PTPRB, ARSG, ARHGDIB, GUCY1A1, SLC38A11, STARD5, SP5, HOXC11, DRC11, MATK
